# NAD+ synthase (glutamine-hydrolyzing) activity

Organism: Canis lupus familiaris
Source: Gene Ontology annotations
Aspect: molecular function
Evidence codes: IEA electronic annotation

Catalysis of the reaction: deamido-NAD+ + L-glutamine + ATP + H2O = L-glutamate + AMP + diphosphate + NAD+ + H+.

Genes annotated directly (1):
- NADSYN1 (NAD synthetase 1): enables, IEA

Identifier: GO:0003952
Synonyms: NAD synthase (glutamine-hydrolyzing) activity
Parent terms: is a carbon-nitrogen ligase activity, with glutamine as amido-N-donor
